Organism: Danio rerio
Source: ZFIN single-gene phenotypes, by affected structure or process
Aspect: biological process

Genes whose perturbation gives this phenotype (1):
- wif1 (wnt inhibitory factor 1): (disrupted) WT + MO2-wif1 ZDB-PUB-111027-35

Phenotype: smooth muscle tissue development
The process whose specific outcome is the progression of smooth muscle over time, from its formation to the mature structure.
Identifier: GO:0048745
Parent terms: is a muscle tissue development
